Organism: Homo sapiens
Source: miEAA, miRPathDB Reactome mature

microRNAs (21):
hsa-miR-4707-3p hsa-miR-30a-3p hsa-miR-5007-5p hsa-miR-30d-3p hsa-miR-125b-5p hsa-miR-423-3p hsa-miR-8067 hsa-miR-652-3p hsa-miR-1180-3p hsa-miR-376a-2-5p hsa-let-7b-5p hsa-miR-6508-5p hsa-miR-15b-5p hsa-miR-635 hsa-miR-4312 hsa-miR-624-5p hsa-miR-324-5p hsa-miR-34a-3p hsa-miR-4475 hsa-miR-1203 hsa-miR-3161

microRNA set: SUMOylation of SUMOylation proteins
